decreased defecation amount
Rattus norvegicus, Rat Genome Database, Mammalian Phenotype annotations

decrease in the amount of discharge of feces from the body

Identifier: MP:0012311
Synonyms: decreased defaecation amount
Parent terms: is a abnormal defecation amount

Genes whose perturbation gives this phenotype (1):
- Pmch (pro-melanin-concentrating hormone): PMID:19934402
